Transcription factor: ARID3B (AT-rich interaction domain 3B)
Species: Homo sapiens
Database: ChEA3 tissue library, lung
Content: genes co-expressed with the factor in samples of this tissue

Co-expressed genes (300):
GCNA, ZNF611, PABIR3, INKA2, ZNF660, YPEL1, MRPL49P1, LCTL, H2AZP3, RP11-753C18.8, CHCHD5, GNL2, RP11-176H8.3, RP11-488C13.1, RTP1, AIPL1, KDM2B, KRTAP9-6, CASP9, DDX51, RP11-483G21.3, VPS33B, HDAC6, KARS1P3, ASB11,
PRSS27, RPL29P25, SPATA31A7, ZNF763, HAVCR2, RP11-6J24.3, MTF1, RP13-104F24.3, RPS23P6, TRIM63, TERF1P5, CH507-9B2.9, KCNJ11, OSGEP, RABL2B, HTR7P1, GPRASP3, CCDC62, ART3, GRIK1, ELOCP33, AC092933.4, KHDC1, GINS4, CTXND1,
FRMPD1, WFDC8, ZNF554, OAZ2, KCTD18, HCAR1, THNSL1, ZNF347, ZNF148, RPL26P37, CYP1A2, AC016712.1, CTD-2063L20.1, LAT2, PDILT, RP11-32B5.1, SAC3D1, ZNF724, ZCCHC9, SLC13A1, NPAT, ZNF431, AC005752.10, TNFRSF13B, AC009967.3,
RP11-566K19.12, AC016582.2, CREG2, AACS, ZNF283, ZFP82, CBX4, BCL2L14, HSPD1P6, CACNB3, IAPP, AC025335.1, RP11-162A23.5, MYO18A, GRAMD4P3, CLCN3P1, PANO1, RPL21P106, RP11-77H9.1, IMP4, ZNF962P, AQP6, RP11-270M14.1, MSH5, CCDC38,
KLHL35, GAL3ST1, SLC35G5, HMGB1P39, STX7, MSS51, RPL24P2, RPAIN, RP11-796G6.1, NT5DC3, AC022210.2, ZNF70, RP11-382D8.5, MINDY2, HSFY2, SVOP, BCLAF3, TSEN54, TMEM44, LY6G5B, PSMD10P2, FRG2, DNAJC5B, RP11-209M4.1, ZNF599,
LRRC28, CDK19, USP29, PRELID3A, POLR2J2, C2orf15, NDUFA6, FEM1A, AC110926.4, CTD-2542C24.2, LIX1, TREML2, RP1-228H13.1, CLHC1, SLC35A3, PSTPIP2, F2RL3, RAB42, RP11-451M19.2, BST1, ZNF101, AGBL4, ACBD7, ODAPH, CMC2,
EXOC3L2, SLC4A1AP, DNAJC5G, EBPL, ORAI2, CLN3, C22orf39, LRRC57, GNB5, FBXL8, AUNIP, SLC6A16, NCKAP5, RDH13, DNAJC28, FDXACB1, SV2C, TMPRSS12, UBXN11, YAF2, PDZD7, HAP1, PEDS1, LRRC25, KLHL25,
AP000347.2, NLRP8, ZNF430, TANGO2, DISP2, ALG9, MPLKIP, CLDN16, NMUR1, CATSPERG, PRKCB, FTLP3, NLRX1, MPV17L, AP003068.18, AP5S1, IMMP1L, RPL13AP3, RP11-480I12.9, SLAMF6, PACSIN3, NOTO, PAAF1, ZNF674, RP11-586D19.1,
SLU7, ZNF8, VRK3, SPRYD4, ASB8, E2F3P2, CCDC28A-AS1, SCNM1, RNF125, AC005154.7, LY6G5C, MLIP, G6PC2, RP11-454F8.2, VENTXP4, CH17-472G23.2, RPL15P2, A1BG, GCKR, PRORSD1P, USP9YP3, CTC-559E9.6, NIPAL1, SLC30A8, P3H4,
HOGA1, PIPOX, KCNG4, BIN2, RPL21P126, UBAC2, CRLF3, SPIB, CDC42EP2, NAIF1, SYNPO2L, TTPAL, GP5, LIPC, APOBEC3D, FERMT3, TPST2, ZNF99, ZNF257, TESPA1, BLOC1S5, LRRC37A17P, SPATA31C1, CDKN2D, TMEM220,
GPS2, QTMAN, MRLN, GPSM3, HYAL4, HNRNPA1P40, RP11-731J8.1, CHST12, VMAC, GGA1, CTD-2206N4.4, XKR5, LAT, UBE2F, TRAPPC2, FAM227B, CMC4, RP5-859M6.1, ACAP1, CDC20B, ZNF689, WHAMMP3, DOK2, TMEM71, MOB3A,
MAP4K2, CD226, ACP7, SLA2, CCL5, ZNF396, CTC-281F24.3, SH3BGRL3, SIRPB2, GALNT6, POC1B, DDB2, FUT2, MRPL48, SLC25A45, CCR4, ZC3H12D, RP11-820K3.3, PTPN2, RAD9B, OAZ3, WIPF1, TGFB1I1, FBXW12, GGT5
